Organism: Escherichia coli K-12
Source: Gene Ontology annotations
Aspect: molecular function
Evidence codes: IBA biological aspect of ancestor; IDA direct assay; IEA electronic annotation

Genes annotated directly (4):
- yqiA (esterase YqiA): enables, IDA PMID:15808744; IBA
- ypfH (esterase YpfH): enables, IDA PMID:15808744
- entH (proofreading thioesterase in enterobactin biosynthesis): enables, IDA PMID:15808744
- ycfP (PF05728 family protein YcfP): enables, IBA

Genes annotated directly: enables, IEA (14):
yqgF, ushA, kdsC, symE, yjjV, nanS, astE, tatD, cpdB, aceK, php, frsA, ycfH, dtd

Further genes annotated to more specific terms (202):
rcsC, pgpA, cas1, pdeA, fadM, proS, uvrC, aslA, tesA, bioH, recJ, pth, glnD, cas3, yjjG, rayT, pgpC, yfdR, arcB, ybjI, suhB, bluF, pdeN, gmhB, barA,
relA, glnL, yheT, cof, paaY, pdeB, pdeF, phoA, hxpB, ycdX, gloB, yidA, pphA, dnaQ, ybaK, hxpA, serB, hchA, acpH, clsB, ybfF, rnhB, hsdR, nfi, ysgA,
ynbC, gph, rpnB, cobC, rne, yqaB, uhpB, yggF, xseB, envZ, rpnA, uvrB, rusA, pdeG, fes, yjcS, mcrC, menI, umpH, narX, yfcE, rnpA, ymdB, caiE, yigI,
holB, chpB, yrfG, yidJ, recE, cca, ytjC, pphB, tesB, gloC, alaS, yieH, mqsR, paaI, nfo, rnhA, pdeI, pldB, pdeR, yciA, phoQ, cheZ, cheB, aes, rflP,
phnP, rnt, thrS, rpnE, spoT, recB, yeaK, dgt, ygdG, rnm, frmB, endA, yihX, cpxA, ais, ybhA, ybgC, yaeI, ybhC, yicC, mrr, rbn, xseA, csrD, ralR,
yigB, glpQ, phoR, yjfP, ppsR, appA, umpG, valS, exoX, sbcC, wzb, rnd, torS, pphC, ydeN, hisB, yoeB, sixA, ugpQ, apaH, dnaN, recD, pdeL, rnc, arfB,
aphA, rpnC, pdeH, yeiG, sbcB, rssA, pdeD, orn, pepQ, holD, yafQ, yfbR, cheY, pdeC, basS, ybiV, rph, rppH, rnb, pgpB, polB, leuS, otsB, yhbQ, cysQ,
uvrA, rnr, yedP, fliN, ulaG, fbp, dosP, agp, pldA, ruvC, xthA, ileS, cpdA, thpR, evgS, pdeK, McrB-S, recC, etp, polA, scpC, glpX, sbcD, yigL, ybeY,
pgl, pnp

GO term: hydrolase activity, acting on ester bonds
Catalysis of the hydrolysis of any ester bond.
Identifier: GO:0016788
Synonyms: esterase activity
Parent terms: is a hydrolase activity
Child terms with annotated genes: single-stranded DNA endonuclease activity (4); exonuclease activity (33); sulfuric ester hydrolase activity (4); enterochelin esterase activity (1); excinuclease ABC activity (3); restriction endodeoxyribonuclease activity (4); lipase activity (7); thiolester hydrolase activity (18); DNA endonuclease activity, producing 5'-phosphomonoesters (7); DNA endonuclease activity, producing 3'-phosphomonoesters (3); RNA endonuclease activity producing 5'-phosphomonoesters, hydrolytic mechanism (9); RNA endonuclease activity producing 3'-phosphomonoesters, hydrolytic mechanism (4); double-stranded RNA-specific ribonuclease activity (1); phosphoric ester hydrolase activity (102); flap endonuclease activity (2); carboxylic ester hydrolase activity (29); double-stranded DNA endonuclease activity (7)
